Organism: Rattus norvegicus
Source: Gene Ontology annotations
Aspect: biological process
Evidence codes: ISO sequence orthology

Genes annotated directly (3):
- Nfia (nuclear factor I/A): acts upstream of or within, ISO
- Nfib (nuclear factor I/B): acts upstream of or within, ISO
- Nfix (nuclear factor I X): acts upstream of or within, ISO

Further genes annotated to more specific terms (5):
Ascl1 Nkx2-2 Olig2 Pax6 Sox6

GO term: glial cell fate specification
The process in which a cell becomes capable of differentiating autonomously into a glial cell in an environment that is neutral with respect to the developmental pathway. Upon specification, the cell fate can be reversed.
Identifier: GO:0021780
Parent terms: is a cell fate specification; part of glial cell fate commitment
Child terms with annotated genes: oligodendrocyte cell fate specification (5)
